kinase binding (GO:0019900)
Mus musculus, miEAA, GO Annotations indirect mature

microRNAs (190):
mmu-let-7b-5p, mmu-let-7c-5p, mmu-miR-101a-3p, mmu-miR-101b-3p, mmu-miR-105, mmu-miR-1187, mmu-miR-1188-5p, mmu-miR-1192, mmu-miR-1195, mmu-miR-1198-5p, mmu-miR-1199-5p, mmu-miR-122-5p, mmu-miR-124-3p, mmu-miR-125a-3p, mmu-miR-125b-5p, mmu-miR-126a-3p, mmu-miR-128-3p, mmu-miR-129-1-3p, mmu-miR-129-2-3p, mmu-miR-129-5p, mmu-miR-136-5p, mmu-miR-139-5p, mmu-miR-144-3p, mmu-miR-148a-3p, mmu-miR-148b-3p,
mmu-miR-149-5p, mmu-miR-150-5p, mmu-miR-152-3p, mmu-miR-155-5p, mmu-miR-15a-5p, mmu-miR-17-5p, mmu-miR-181a-5p, mmu-miR-181b-5p, mmu-miR-184-3p, mmu-miR-1843b-5p, mmu-miR-185-5p, mmu-miR-1894-3p, mmu-miR-1894-5p, mmu-miR-1896, mmu-miR-1897-5p, mmu-miR-1903, mmu-miR-1906, mmu-miR-1927, mmu-miR-1929-5p, mmu-miR-1943-5p, mmu-miR-1960, mmu-miR-1969, mmu-miR-19b-3p, mmu-miR-1a-3p, mmu-miR-1b-5p,
mmu-miR-200a-3p, mmu-miR-203-3p, mmu-miR-203-5p, mmu-miR-204-5p, mmu-miR-207, mmu-miR-211-5p, mmu-miR-22-5p, mmu-miR-223-3p, mmu-miR-23a-3p, mmu-miR-23b-3p, mmu-miR-24-3p, mmu-miR-26a-5p, mmu-miR-291b-3p, mmu-miR-297a-5p, mmu-miR-297b-3p, mmu-miR-29b-3p, mmu-miR-301b-3p, mmu-miR-3064-5p, mmu-miR-3067-5p, mmu-miR-3071-5p, mmu-miR-3072-3p, mmu-miR-3082-5p, mmu-miR-3085-3p, mmu-miR-3087-3p, mmu-miR-3088-3p,
mmu-miR-3089-5p, mmu-miR-3093-5p, mmu-miR-30a-5p, mmu-miR-30c-5p, mmu-miR-30e-5p, mmu-miR-3103-3p, mmu-miR-3108-5p, mmu-miR-3110-5p, mmu-miR-324-3p, mmu-miR-329-3p, mmu-miR-335-3p, mmu-miR-335-5p, mmu-miR-340-5p, mmu-miR-342-3p, mmu-miR-343, mmu-miR-344d-3p, mmu-miR-344e-3p, mmu-miR-3470a, mmu-miR-3473c, mmu-miR-3473d, mmu-miR-34b-3p, mmu-miR-350-3p, mmu-miR-362-3p, mmu-miR-362-5p, mmu-miR-363-5p,
mmu-miR-369-3p, mmu-miR-374b-5p, mmu-miR-374c-5p, mmu-miR-377-3p, mmu-miR-382-5p, mmu-miR-384-3p, mmu-miR-410-3p, mmu-miR-425-5p, mmu-miR-433-3p, mmu-miR-434-3p, mmu-miR-449a-3p, mmu-miR-451a, mmu-miR-452-5p, mmu-miR-465a-5p, mmu-miR-465b-5p, mmu-miR-465c-5p, mmu-miR-466a-3p, mmu-miR-466a-5p, mmu-miR-466b-3p, mmu-miR-466c-3p, mmu-miR-466d-3p, mmu-miR-466d-5p, mmu-miR-466e-3p, mmu-miR-466e-5p, mmu-miR-466f,
mmu-miR-466f-3p, mmu-miR-466f-5p, mmu-miR-466h-5p, mmu-miR-466i-3p, mmu-miR-466i-5p, mmu-miR-466j, mmu-miR-466k, mmu-miR-466l-3p, mmu-miR-466l-5p, mmu-miR-466m-3p, mmu-miR-466m-5p, mmu-miR-466n-5p, mmu-miR-466o-3p, mmu-miR-466p-3p, mmu-miR-466p-5p, mmu-miR-466q, mmu-miR-467e-5p, mmu-miR-467f, mmu-miR-467g, mmu-miR-467h, mmu-miR-495-3p, mmu-miR-500-3p, mmu-miR-501-3p, mmu-miR-5101, mmu-miR-511-3p,
mmu-miR-5124a, mmu-miR-5125, mmu-miR-5127, mmu-miR-5134-5p, mmu-miR-5135, mmu-miR-539-5p, mmu-miR-541-5p, mmu-miR-546, mmu-miR-665-3p, mmu-miR-669a-3-3p, mmu-miR-669a-3p, mmu-miR-669c-3p, mmu-miR-669f-3p, mmu-miR-669m-5p, mmu-miR-669o-3p, mmu-miR-672-5p, mmu-miR-674-5p, mmu-miR-677-5p, mmu-miR-680, mmu-miR-684, mmu-miR-690, mmu-miR-692, mmu-miR-7018-3p, mmu-miR-7023-3p, mmu-miR-706,
mmu-miR-7068-3p, mmu-miR-712-5p, mmu-miR-758-3p, mmu-miR-759, mmu-miR-764-3p, mmu-miR-7a-5p, mmu-miR-7b-5p, mmu-miR-804, mmu-miR-873a-5p, mmu-miR-875-5p, mmu-miR-876-5p, mmu-miR-883a-3p, mmu-miR-883a-5p, mmu-miR-883b-3p, mmu-miR-9-5p
